GO term: lung epithelium development
Species: Gallus gallus
Database: Gene Ontology annotations
Description: The biological process whose specific outcome is the progression of the lung epithelium from an initial condition to its mature state. This process begins with the formation of lung epithelium and ends with the mature structure. The lung epithelium is the specialized epithelium that lines the inside of the lung.
Identifier: GO:0060428
Synonyms: pulmonary epithelium development
Parent terms: is a epithelium development; part of lung development
Child terms with annotated genes: lung epithelial cell differentiation (3)
Aspect: biological process
Evidence codes: IEA electronic annotation

Genes annotated directly (2):
- FOXJ1 (forkhead box J1): involved in, IEA
- PKD1 (polycystin 1, transient receptor potential channel interacting): involved in, IEA

Further genes annotated to more specific terms (3):
GRHL2, LOC100859272, NFIB
